Organism: Mus musculus
Source: MSigDB 2026.2.Mm, Mammalian Phenotype Ontology

Members (47):
- Cfap69 (cilia and flagella associated protein 69)
- Ggt1 (gamma-glutamyltransferase 1)
- Mns1 (meiosis-specific nuclear structural protein 1)
- Spag17 (sperm associated antigen 17)
- Sirt1 (sirtuin 1)
- Iqcg (IQ motif containing G)
- Ccdc146 (coiled-coil domain containing 146)
- Dnah2 (dynein, axonemal, heavy chain 2)
- Prss50 (serine protease 50)
- Pdcl2 (phosducin-like 2)
- Cetn1 (centrin 1)
- Fbxo7 (F-box protein 7)
- Dnaaf5 (dynein, axonemal assembly factor 5)
- Tbc1d20 (TBC1 domain family, member 20)
- AU040320 (expressed sequence AU040320)
- Dnah8 (dynein, axonemal, heavy chain 8)
- Cfap61 (cilia and flagella associated protein 61)
- Cfap91 (cilia and flagella associated protein 91)
- Cfap43 (cilia and flagella associated protein 43)
- Golga2 (golgin A2)
- Dnah10 (dynein, axonemal, heavy chain 10)
- Armc2 (armadillo repeat containing 2)
- Dynlt2b (dynein light chain Tctex-type 2B)
- Armc3 (armadillo repeat containing 3)
- Drc1 (dynein regulatory complex subunit 1)
- Ccdc183 (coiled-coil domain containing 183)
- Lrrc56 (leucine rich repeat containing 56)
- Cfap57 (cilia and flagella associated protein 57)
- Galnt3 (polypeptide N-acetylgalactosaminyltransferase 3)
- Cfap65 (cilia and flagella associated protein 65)
- Arl2bp (ADP-ribosylation factor-like 2 binding protein)
- Prm1 (protamine 1)
- Tssk3 (testis-specific serine kinase 3)
- Katnal2 (katanin p60 subunit A-like 2)
- Mlxipl (MLX interacting protein-like)
- Acrbp (proacrosin binding protein)
- Lrrc46 (leucine rich repeat containing 46)
- Mycbpap (MYCBP associated protein)
- Poc1b (POC1 centriolar protein B)
- Septin4 (septin 4)
- Meig1 (meiosis expressed gene 1)
- Trip13 (thyroid hormone receptor interactor 13)
- Prm2 (protamine 2)
- Drc7 (dynein regulatory complex subunit 7)
- Cfap58 (cilia and flagella associated protein 58)
- Ttll1 (tubulin tyrosine ligase-like 1)
- Rsph6a (radial spoke head 6 homolog A (Chlamydomonas))

Gene list: MP_IMMOTILE_SPERM
complete absence of sperm motility
Exact source: MP:0020869
